Organism: Bos taurus
Source: Gene Ontology annotations
Aspect: molecular function
Evidence codes: IBA biological aspect of ancestor; IEA electronic annotation; ISS sequence or structural similarity

Genes annotated directly (4):
- MRAP2: enables, IEA
- AGRP (agouti related neuropeptide): enables, ISS
- MRAP: enables, IBA
- POMC (proopiomelanocortin): enables, IEA

GO term: type 4 melanocortin receptor binding
Binding to a type 4 melanocortin receptor.
Identifier: GO:0031782
Parent terms: is a melanocortin receptor binding
